Transcription factor: ZNF619 (zinc finger protein 619)
Species: Homo sapiens
Database: ChEA3 tissue library, circulatory
Content: genes co-expressed with the factor in samples of this tissue

Co-expressed genes (300):
TASOR, ZNF776, VPS13C, ZNF638, RNF169, BAZ2B, SETX, UBR2, ZFP14, ATAD2B, PCM1, ZNF678, DENND4C, PHF3, PCCA, SHPRH, RP11-274B21.1, HMBOX1, ZNF75D, DISC1, CEP192, ZNF160, TBCK, ZNF510, TOGARAM1,
BLTP1, USP33, USP34, ZBTB37, MLH3, CLASP2, SEPSECS, EFCAB13, TAF1, ANGEL2, DYRK1A, CEP350, POLR1HASP, SPG11, RP11-214J9.1, FNTA, ZBTB44, ARFGEF1, ZNF615, KIAA2012, ERCC6L2, USP37, XRN1, ZZZ3, ARID2,
AKAP9, LRIG2, CRLF3, DDX17, CPLANE1, MED13L, ZNF283, RP11-1023L17.1, TCP11L2, PARGP1, ZNF280D, MTO1, RP11-646I6.3, MYO9A, SLF2, ZNF233, NCOR1, VPS8, SMG1P1, BIRC6, ZNF445, DMXL1, RIF1, SLC60A2, ITSN2,
SNX13, RP11-124L9.2, LNPEP, RUFY3, PIKFYVE, CREB1, ERVW-1, RPL18P10, ZNF808, MCPH1, INVS, FBXL3, GPATCH2L, CCDC144BP, HELZ, TIGD1, VPS13B, ZNF264, KMT2C, FRYL, ZNF292, BRWD1, SMAD2, DOP1A, DCP2,
PHIP, ARHGEF6, KANSL1L, TAOK1, VCPIP1, APPL1, AGO4, NDUFB4P6, PPP4R3B, CEP85L, ZMYM2, UBN2, AKR1B15, ICE2, KDM5A, WDR7, CAPS2, AP3B2, ANKRD26, PTAR1, RP11-277I20.2, UBR5, BPTF, RP11-124L9.1, PTPN4,
WDR89, STK33, C12orf76, ANKEF1, ZNF33A, HERC1, SMG1P3, ZC3H6, VPS54, SBF2, WASH5P, THADA, MBD5, ZNF440, RICTOR, ZNF782, PDXDC2P, ZNF670-ZNF695, RP11-453N18.1, SMARCA2, CLK4, KIAA0825, ZNF555, RP11-252A24.2, CFLAR,
CASP8AP2, UNC80, ELF2, SP3, TRAPPC8, PRR14L, HAPSTR1, FBXL4, CCDC125, RP11-22B10.3, PGBD2, ZNF546, PIK3CA, APOL4, ZC3H11A, ZNF562, TTC34, POFUT3, ZNF417, ZC3H14, AC024560.3, AGO3, RAPGEF6, CNTLN, RP11-308D16.2,
PFN1P2, ANKRD36BP2, TRDMT1, ZNF451, EFCAB5, SECISBP2, DELEC1, RP11-52I18.1, NPHP3, RFX3, ANKRD36C, FAM135A, CHD9, PPIP5K2, SMAD4, HIPK3, CTD-2554C21.2, TRIP11, AC002543.2, MON2, RBL2, ZNF236, KAT6A, RGPD5, LRCH3,
HELB, TRAPPC3L, AC003989.3, GOLGA2P11, PDSS1P1, AC008072.1, NFX1, EYS, ZNF518A, DMTF1, SMG1, LCOR, ZNF37A, GALR1, OLA1P3, TPH2, BRWD3, RP11-201O14.2, AL023806.1, ZNF347, ANKRD36B, ARHGEF12, NPAT, VNN3P, INO80D,
JAK2, SMG1P5, PPP1R12A, N4BP2L2, ABCA5, TBL1XR1, AFG1L, CYB5R4, USP24, ZNF141, TTBK2, GAB3, TRIM33, SLC13A4, EPC2, CACUL1, DENND6A, DICER1, RP4-728D4.3, AC007790.4, CRYBG3, RP11-603K19.1, ATG2B, UTY, RP11-484L7.2,
KDM7A, CFAP69, ALMS1, IGFL4, MBTD1, ZBED6, RAB11FIP1P1, PEX1, ZNF587B, ARGFXP2, THUMPD1, DST, CTDSPL2, TMC2, SYNE2, ZNF235, LINC02898, EPPIN, ATE1, KLHL24, LIMD1, MED13, ANKRD36, HOOK3, B4GALNT2,
UTS2B, RDH16, ZDHHC17, KRT18P57, CCDC7, RABGAP1, CHP2, TTC21B, ZNF471, MIB1, MLLT10, ALPK1, MTND4P23, CEP162, CTD-2062A1.2, NEK4, USF3, AKT3, BDP1, RP11-147L13.7, ZNF791, SREK1, FER, PRDM5, RP11-203I2.2
